Organism: Rattus norvegicus
Source: miEAA, GO Annotations indirect mature

microRNAs (7):
- rno-miR-138-5p
- rno-miR-140-5p
- rno-miR-187-3p
- rno-miR-200a-3p
- rno-miR-34a-5p
- rno-miR-93-5p
- rno-miR-9a-5p

microRNA set: positive regulation of protein deacetylation (GO:0090312)
